Organism: Homo sapiens
Source: miEAA, miRPathDB WikiPathways mature

microRNAs (133):
- hsa-let-7a-5p
- hsa-let-7c-5p
- hsa-miR-101-3p
- hsa-miR-10b-5p
- hsa-miR-1202
- hsa-miR-124-3p
- hsa-miR-1255a
- hsa-miR-1255b-5p
- hsa-miR-125a-5p
- hsa-miR-125b-5p
- hsa-miR-126-3p
- hsa-miR-1268a
- hsa-miR-1268b
- hsa-miR-1301-5p
- hsa-miR-132-3p
- hsa-miR-133b
- hsa-miR-139-5p
- hsa-miR-142-5p
- hsa-miR-143-3p
- hsa-miR-145-5p
- hsa-miR-148a-3p
- hsa-miR-152-3p
- hsa-miR-155-5p
- hsa-miR-15a-5p
- hsa-miR-15b-5p
- hsa-miR-181a-5p
- hsa-miR-184
- hsa-miR-188-5p
- hsa-miR-195-5p
- hsa-miR-196b-3p
- hsa-miR-198
- hsa-miR-199a-3p
- hsa-miR-199a-5p
- hsa-miR-19a-3p
- hsa-miR-200a-3p
- hsa-miR-200b-3p
- hsa-miR-200c-3p
- hsa-miR-203a-3p
- hsa-miR-203a-5p
- hsa-miR-2054
- hsa-miR-206
- hsa-miR-208a-3p
- hsa-miR-214-3p
- hsa-miR-216a-5p
- hsa-miR-218-1-3p
- hsa-miR-22-3p
- hsa-miR-224-5p
- hsa-miR-23b-3p
- hsa-miR-27a-3p
- hsa-miR-27b-3p
- hsa-miR-28-5p
- hsa-miR-298
- hsa-miR-299-5p
- hsa-miR-29a-3p
- hsa-miR-29b-1-5p
- hsa-miR-29b-3p
- hsa-miR-29c-3p
- hsa-miR-30a-5p
- hsa-miR-30c-5p
- hsa-miR-3134
- hsa-miR-330-5p
- hsa-miR-33b-5p
- hsa-miR-34a-5p
- hsa-miR-365a-3p
- hsa-miR-369-3p
- hsa-miR-3690
- hsa-miR-370-3p
- hsa-miR-371b-3p
- hsa-miR-378a-3p
- hsa-miR-378b
- hsa-miR-378c
- hsa-miR-378d
- hsa-miR-378e
- hsa-miR-378f
- hsa-miR-378h
- hsa-miR-378i
- hsa-miR-3972
- hsa-miR-422a
- hsa-miR-424-5p
- hsa-miR-425-5p
- hsa-miR-4254
- hsa-miR-4260
- hsa-miR-429
- hsa-miR-4328
- hsa-miR-433-3p
- hsa-miR-4418
- hsa-miR-450a-2-3p
- hsa-miR-451a
- hsa-miR-4524a-5p
- hsa-miR-4524b-5p
- hsa-miR-4632-3p
- hsa-miR-4638-3p
- hsa-miR-4643
- hsa-miR-4689
- hsa-miR-4720-3p
- hsa-miR-4799-5p
- hsa-miR-4804-3p
- hsa-miR-487a-3p
- hsa-miR-494-3p
- hsa-miR-497-5p
- hsa-miR-499a-5p
- hsa-miR-509-3-5p
- hsa-miR-509-5p
- hsa-miR-541-5p
- hsa-miR-542-3p
- hsa-miR-543
- hsa-miR-550a-3p
- hsa-miR-5572
- hsa-miR-5581-3p
- hsa-miR-5692b
- hsa-miR-5692c
- hsa-miR-582-5p
- hsa-miR-585-3p
- hsa-miR-618
- hsa-miR-625-3p
- hsa-miR-642b-5p
- hsa-miR-6502-5p
- hsa-miR-654-3p
- hsa-miR-663a
- hsa-miR-668-3p
- hsa-miR-6838-5p
- hsa-miR-6846-3p
- hsa-miR-6857-5p
- hsa-miR-6859-3p
- hsa-miR-6883-3p
- hsa-miR-7-5p
- hsa-miR-708-5p
- hsa-miR-7109-3p
- hsa-miR-7973
- hsa-miR-8084
- hsa-miR-892b
- hsa-miR-9-3p
- hsa-miR-96-5p

microRNA set: MET in type 1 papillary renal cell carcinoma
